Disease: autosomal recessive intellectual developmental disorder 2
Species: Rattus norvegicus
Database: Rat Genome Database disease ontology annotations
Description: An autosomal recessive intellectual developmental disorder that has material basis in homozygous mutation in the gene encoding cereblon (CRBN) on chromosome 3p26.
Identifier: DOID:0081178
Synonyms: CRBN-related condition; INTELLECTUAL DISABILITY, AUTOSOMAL RECESSIVE 2; Mental Retardation, Autosomal Recessive 2; mental retardation, autosomal recessive 2A; MRT2; MRT2A
Parent terms: is a autosomal recessive intellectual developmental disorder
Evidence codes: ISO sequence orthology

Genes annotated directly (1):
- Crbn (cereblon): ISO from CTD; ISO from OMIM; ISO from ClinVar PMID:25741868
